Organism: Homo sapiens
Source: Gene Ontology annotations
Aspect: biological process
Evidence codes: IEA electronic annotation; ISS sequence or structural similarity

Genes annotated directly (4):
- APC (APC regulator of Wnt signaling pathway): involved in, ISS
- DKK1 (dickkopf Wnt signaling pathway inhibitor 1): involved in, ISS
- GSK3B (glycogen synthase kinase 3 beta): involved in, ISS
- SOX9 (SRY-box transcription factor 9): involved in, ISS; IEA

Genes annotated directly: acts upstream of or within, ISS (4):
- MDM4 (MDM4 regulator of p53)
- PDE2A (phosphodiesterase 2A)
- MATR3 (matrin 3)
- HECTD1 (HECT domain E3 ubiquitin protein ligase 1)

Further genes annotated to more specific terms (59):
- ACVR1 (activin A receptor type 1)
- ADAMTS19 (ADAM metallopeptidase with thrombospondin type 1 motif 19)
- ADAMTS5 (ADAM metallopeptidase with thrombospondin type 1 motif 5)
- ADAMTS9 (ADAM metallopeptidase with thrombospondin type 1 motif 9)
- APLNR (apelin receptor)
- AXIN2 (axin 2)
- BMP2 (bone morphogenetic protein 2)
- BMP4 (bone morphogenetic protein 4)
- BMPR1A (bone morphogenetic protein receptor type 1A)
- BMPR2 (bone morphogenetic protein receptor type 2)
- CDH11 (cadherin 11)
- DCHS1 (dachsous cadherin-related 1)
- DLL4 (delta like canonical Notch ligand 4)
- EFNA1 (ephrin A1)
- ELN (elastin)
- EMILIN1 (elastin microfibril interfacer 1)
- GATA3 (GATA binding protein 3)
- GATA4 (GATA binding protein 4)
- GATA5 (GATA binding protein 5)
- GJA5 (gap junction protein alpha 5)
- HEY1 (hes related family bHLH transcription factor with YRPW motif 1)
- HEY2 (hes related family bHLH transcription factor with YRPW motif 2)
- HEYL (hes related family bHLH transcription factor with YRPW motif like)
- JAG1 (jagged canonical Notch ligand 1)
- MEF2C (myocyte enhancer factor 2C)
- NFATC1 (nuclear factor of activated T cells 1)
- NKX2-5 (NK2 homeobox 5)
- NOS3 (nitric oxide synthase 3)
- NOTCH1 (notch receptor 1)
- NOTCH2 (notch receptor 2)
- NPPA (natriuretic peptide A)
- OLFM1 (olfactomedin 1)
- RB1 (RB transcriptional corepressor 1)
- RBPJ (recombination signal binding protein for immunoglobulin kappa J region)
- RHOA (ras homolog family member A)
- ROBO1 (roundabout guidance receptor 1)
- ROBO2 (roundabout guidance receptor 2)
- ROCK1 (Rho associated coiled-coil containing protein kinase 1)
- ROCK2 (Rho associated coiled-coil containing protein kinase 2)
- SCX (scleraxis bHLH transcription factor)
- SHOX2 (SHOX homeobox 2)
- SLIT2 (slit guidance ligand 2)
- SLIT3 (slit guidance ligand 3)
- SMAD2 (SMAD family member 2)
- SMAD4 (SMAD family member 4)
- SMAD6 (SMAD family member 6)
- SNAI1 (snail family transcriptional repressor 1)
- SNAI2 (snail family transcriptional repressor 2)
- SOX4 (SRY-box transcription factor 4)
- STRA6 (signaling receptor and transporter of retinol STRA6)
- TBX20 (T-box transcription factor 20)
- TGFB1 (transforming growth factor beta 1)
- TGFB2 (transforming growth factor beta 2)
- TGFBR2 (transforming growth factor beta receptor 2)
- TIE1 (tyrosine kinase with immunoglobulin like and EGF like domains 1)
- TNFRSF1A (TNF receptor superfamily member 1A)
- TNFRSF1B (TNF receptor superfamily member 1B)
- TWIST1 (twist family bHLH transcription factor 1)
- ZFPM1 (zinc finger protein, FOG family member 1)

GO term: heart valve development
The progression of a heart valve over time, from its formation to the mature structure. A heart valve is a structure that restricts the flow of blood to different regions of the heart and forms from an endocardial cushion.
Identifier: GO:0003170
Synonyms: cardiac valve development
Parent terms: is a animal gross anatomical part developmental process; part of heart development
Child terms with annotated genes: atrioventricular valve development (26); sinoatrial valve development (2); coronary sinus valve development (1); heart valve morphogenesis (56); semi-lunar valve development (48); cell proliferation involved in heart valve development (1)
